Lopes-Maciel-Rodan Syndrome
Homo sapiens, Rat Genome Database disease ontology annotations

Identifier: DOID:9000409
Synonyms: LOMARS
Parent terms: is a syndrome; is a Neurodevelopmental Disorders
Evidence codes: IAGP association of genotype and phenotype

Genes annotated directly (1):
- HTT (huntingtin): IAGP from ClinVar; IAGP from OMIM; IAGP from ClinVar PMID:25741868
